# Irregular acetabular roof

Organism: Homo sapiens
Source: Human Phenotype Ontology gene annotations

Genes with this phenotype in their diseases (7):
- ARSK (arylsulfatase family member K): mucopolysaccharidosis, type 10 (OMIM:619698)
- CCN6 (cellular communication network factor 6): Progressive pseudorheumatoid dysplasia (ORPHA:1159, occasional)
- COL10A1 (collagen type X alpha 1 chain): Schmid metaphyseal chondrodysplasia (OMIM:156500)
- COL2A1 (collagen type II alpha 1 chain): Spondylometaphyseal dysplasia, Schmidt type (ORPHA:93316, occasional)
- COMP (cartilage oligomeric matrix protein): Pseudoachondroplasia (ORPHA:750, occasional)
- TRPV4 (transient receptor potential cation channel subfamily V member 4): spondylometaphyseal dysplasia, Kozlowski type (OMIM:184252)
- UFSP2 (UFM1 specific peptidase 2): spondyloepimetaphyseal dysplasia, di rocco type (OMIM:617974, 1/1)

Identifier: HP:0008833
Parent terms: is a Abnormal acetabulum morphology
